Gene set: Respiratory insufficiency due to defective ciliary clearance (HP:0200073)
Species: Homo sapiens
Database: Enrichr library Human Phenotype Ontology
Set type: genes associated with a phenotype
Resource: http://www.human-phenotype-ontology.org/

Genes (9):
- CFAP298 (cilia and flagella associated protein 298)
- DNAAF11 (dynein axonemal assembly factor 11)
- DNAAF5 (dynein axonemal assembly factor 5)
- DRC2 (dynein regulatory complex subunit 2)
- HYDIN (HYDIN axonemal central pair apparatus protein)
- ODAD1 (outer dynein arm docking complex subunit 1)
- ODAD2 (outer dynein arm docking complex subunit 2)
- SPAG1 (sperm associated antigen 1)
- ZMYND10 (zinc finger MYND-type containing 10)
